# acetate biosynthetic process (GO:0019413)

Organism: Mus musculus
Source: miEAA, GO Annotations indirect mature

microRNAs (6):
mmu-miR-181a-5p mmu-miR-324-3p mmu-miR-466d-5p mmu-miR-466i-5p mmu-miR-466k mmu-miR-466l-5p
